Organism: Homo sapiens
Source: Enrichr library DisGeNET
Set type: genes associated with a disease
Resource: https://www.disgenet.org

Genes (17):
- AP1S1 (adaptor related protein complex 1 subunit sigma 1)
- ATP7A (ATPase copper transporting alpha)
- ATP7B (ATPase copper transporting beta)
- CCS (copper chaperone for superoxide dismutase)
- COG2 (component of oligomeric golgi complex 2)
- CP (ceruloplasmin)
- DELYQ11 (Sertoli cell-only syndrome, Y-linked)
- ERBB2 (erb-b2 receptor tyrosine kinase 2)
- HAMP (hepcidin antimicrobial peptide)
- HEPH (hephaestin)
- HNF1A (HNF1 homeobox A)
- LOX (lysyl oxidase)
- PAM (peptidylglycine alpha-amidating monooxygenase)
- SCO1 (synthesis of cytochrome C oxidase 1)
- SOD1 (superoxide dismutase 1)
- SURF1 (SURF1 cytochrome c oxidase assembly factor)
- TMPRSS6 (transmembrane serine protease 6)

Gene list: Hypocupremia
